Disease: lymphoproliferative syndrome 2
Species: Homo sapiens
Database: Rat Genome Database disease ontology annotations
Description: A lymphoproliferative syndrome characterized by autosomal recessive inheritance, persistent symptomatic Epstein-Barr virus-associated viremia, hypogammaglobulinemia, and impairment in specific antibody function and that has material basis in homozygous mutation in the CD27 gene on chromosome 12p13.
Identifier: DOID:0060708
Synonyms: CD27 deficiency; LPFS2
Parent terms: is a autosomal recessive disease; is a lymphoproliferative syndrome
Evidence codes: IAGP association of genotype and phenotype

Genes annotated directly (2):
- CD27 (CD27 molecule): IAGP from OMIM; IAGP from ClinVar PMID:16199547; IAGP from ClinVar PMID:25640679; 1 more
- XIAP (X-linked inhibitor of apoptosis): IAGP from ClinVar PMID:25741868
